PMC6308911-mmc1.xlsx-ENCODE IR IGH NGH-Unnamed 36 INSR
Homo sapiens, Enrichr library Rummagene kinases

Study: PMC6308911
Set type: gene sets mined from supplementary tables of open-access papers
Resource: https://rummagene.com/

Genes (32):
- KIT (KIT proto-oncogene, receptor tyrosine kinase)
- HTRA4 (HtrA serine peptidase 4)
- SDK1 (sidekick cell adhesion molecule 1)
- RAMP1 (receptor activity modifying protein 1)
- EFS (embryonal Fyn-associated substrate)
- MET (MET proto-oncogene, receptor tyrosine kinase)
- SLC24A3 (solute carrier family 24 member 3)
- IGSF10 (immunoglobulin superfamily member 10)
- TMEM119 (transmembrane protein 119)
- SFRP2 (secreted frizzled related protein 2)
- LARP6 (La ribonucleoprotein 6, translational regulator)
- CRISPLD2 (cysteine rich secretory protein LCCL domain containing 2)
- IL6 (interleukin 6)
- TBC1D1 (TBC1 domain family member 1)
- COL7A1 (collagen type VII alpha 1 chain)
- MAF (MAF bZIP transcription factor)
- TLR3 (toll like receptor 3)
- CYP19A1 (cytochrome P450 family 19 subfamily A member 1)
- RBMS3 (RNA binding motif single stranded interacting protein 3)
- IGF1 (insulin like growth factor 1)
- ELMO1 (engulfment and cell motility 1)
- GNG11 (G protein subunit gamma 11)
- SMPDL3A (sphingomyelin phosphodiesterase acid like 3A)
- DAB1 (DAB adaptor protein 1)
- GPRC5C (G protein-coupled receptor class C group 5 member C)
- PDE3A (phosphodiesterase 3A)
- POPDC3 (popeye domain cAMP effector 3)
- TGFBR1 (transforming growth factor beta receptor 1)
- ACVR2A (activin A receptor type 2A)
- SLCO4C1 (solute carrier organic anion transporter family member 4C1)
- ANK3 (ankyrin 3)
- OLFM2 (olfactomedin 2)
